Organism: Homo sapiens
Source: ChEA3 tissue library, other lower GI
Content: genes co-expressed with the factor in samples of this tissue

Co-expressed genes (300):
UBE3A, SMAD4, SOS1, BRWD3, LEMD3, BRAF, SNX13, ZC3H11A, LATS1, SP3, PJA2, BTBD1, LTN1, MARCHF7, NHLRC2, MAP3K7, RASA1, ZFP62, TENT2, ZBTB44, GABPA, PTAR1, RBM27, ATF2, XPO4,
UBE4A, PDS5A, CAPN7, PPP6R3, SCYL2, SMARCA5, FBXO3, FBXO30, TNKS2, ZBTB41, MED13, VPS54, CEP120, OPA1, FEM1B, YTHDC2, UBA6, MBTD1, MIB1, SNX14, ZNF17, STRN, ZBTB11, PUM2, EPC2,
TRAPPC8, HS2ST1, AGPS, SMARCAD1, LNPEP, ACAP2, SLC35A5, PAXBP1, FBXL3, WDR26, PPM1A, TOP2B, CUL3, G3BP1, AKAP11, STAG2, INTS6L, HCFC2, DCUN1D1, TASOR, MAP3K2, UHRF2, IREB2, KLHL9, ARHGAP12,
TOPBP1, TMEM168, FBXO11, CSDE1, CASD1, HNRNPLL, ATAD1, MKLN1, WDR36, ZBTB33, FHIP2A, MEX3C, RMP64, RPRD1A, UBTD2, SPAG9, CAND1, RAP2A, TMEM106B, ARL5B, MANEA, MATR3, RNF139, NUP58, ZNF780B,
ZNF24, SLC25A46, PPP4R3B, SPAST, ZNF644, NEDD1, SF3B1, ZNF655, CPSF6, ZNF33A, MED23, TRAPPC11, DCLRE1A, NCBP1, POLR2B, RBM26, SAMTOR, PGM3, MFAP3, ZMYND11, DIS3, RB1, CHUK, MIER3, PDCD6IP,
ZBTB1, YES1, RBM12, DYRK1A, CNOT6, TMED8, ATE1, HAUS6, RNF138, PPP3CB, NRAS, TBCEL, ZNF207, ZMYM2, ZDHHC17, TPP2, MAPK8, DMTF1, ZNF441, USP33, NCKAP1, PAIP1, ZNF354C, MSL2, PIK3CA,
NAA30, C2CD5, MFN1, RHOT1, RC3H1, ARL5A, RNF38, XPO1, DHX15, USPL1, LIN54, RB1CC1, CHD1, ZZZ3, RCOR3, BNIP2, AGL, HECTD2, PLEKHA8, PRKCI, SMAD5, DNAJB14, CLOCK, PTBP3, PRDM10,
ZFX, UBA5, ELMOD2, AFF4, SLC30A9, MAP2K4, DLG1, LRP6, ZNF45, CPNE3, RBM12B, MINDY3, TRAPPC13, NUFIP2, NUP54, PPIP5K2, FAM8A1, GPBP1, LRRC40, AQR, IPO8, TMED7, KIF5B, PIK3C2A, SMCHD1,
ATP7A, TBL1XR1, ALG10B, PPP4R3A, ZNF112, LANCL1, FRS2, PHF10, SENP6, PRKD3, RYK, DPP8, ZNF75D, MAP4K3, MON2, NEK7, CHML, ZNF654, ZFP28, FOXJ3, FUBP1, SACM1L, UBR3, MARCHF6, CANX,
GNPDA2, RBAK, SLC71A1, POT1, IPO11, GPAM, ABHD13, UBE2D3, ITCH, CHIC1, RLF, ZFP1, TNPO1, DDX17, SCFD1, TBC1D9, EFR3A, SLC25A40, BCLAF1, ATP6V1C1, LAMTOR3, USO1, SPRED1, CNOT6L, HYCC1,
KLHL15, FAR1, RANBP6, NUP133, FAM20B, TRIM23, RC3H2, YOD1, DZIP3, BIRC2, GNA13, TRIM33, TBC1D23, MYSM1, RAB3GAP2, ZNF181, APAF1, IBTK, FBXW2, RCHY1, GUF1, CCNJ, STAG1, PRKAR1A, WASHC4,
ZNF146, EDEM3, TRPM7, ZNF518B, GPR180, HNRNPU, CMTR2, DDX3X, CUL2, ZDHHC20, RCBTB2, SMIM13, MTMR6, ZNF700, RBBP9, TOMM70, CDK17, PCNX4, RGPD6, WDR48, ZNF510, ZNF41, OGT, EPM2AIP1, UBR1

Transcription factor: ZNF12 (zinc finger protein 12)
